Organism: Caenorhabditis elegans
Source: WormCat

Genes (16):
srxa-1, srxa-11, srxa-12, srxa-13, srxa-14, srxa-15, srxa-16, srxa-18, srxa-19, srxa-2, srxa-4, srxa-5, srxa-6, srxa-7, srxa-8, srxa-9

Category: Transmembrane protein: seven transmembrane receptor: srxa
